CREB5 (cAMP responsive element binding protein 5)
Homo sapiens, ChEA3 tissue library, upper GI

Content: genes co-expressed with the factor in samples of this tissue

Co-expressed genes (300):
PES1P2, RP11-235D19.2, ZNF569, NDC80, NEIL3, RP5-859M6.1, MICB, DNM3, LLPAC-136A2.1, RP11-395M19.1, RP11-504P24.5, MTND2P11, SERPINA12, RPL31P28, SAP18, DNAJC5G, GPC6, H3-3B, RPL23AP83, MAPK10, NDUFB1P2, CTC-554D6.1, ZNF738, METTL4, CCDC112,
AC073465.3, VN1R74P, CACNB1, MTCYBP14, RP11-727F15.14, RP11-290L1.4, GABARAP, RPSAP49, EIF1B, HOXA6, ZFP37, RHBDL3, C18orf32, LSAMP, RTKN2, TMEM35A, ESF1, RP11-1152B5.1, SVBP, RP11-406H23.5, UBB, RP11-365D23.2, RP11-471J7.1, ZDHHC20P3, STC1,
RFX1, RP11-681H10.1, RPL17P2, COL9A1, SYF2, EPHA3, FABP2, BMP4, MCHR2, GPBP1, RPL5P28, KCNK10, BLZF2P, CD200, RP11-383F6.1, RP11-485M7.1, CTNND2, CTD-2265D6.2, FANCD2OS, METTL21A, CTD-2192J16.17, NUFIP1P1, ST6GALNAC4P1, ENOX1, VCPKMT,
MPHOSPH9, RP4-669P10.19, HMGB1P41, GABRB3, PURG, SERBP1P3, TSLIG2, FBXL12, VPS35P1, TRIM42, CRB3P1, EID2B, PNMA8A, AC005307.3, KRABD4, RP11-32B5.2, RASSF1, RP11-545J16.1, OR6C71P, AC079807.1, RP11-51L5.5, AF165138.7, DEFB122, C11orf96, ARHGEF33,
ABHD14A, AHI1, ACAA2, SHCBP1, ATG4C, TCEAL7, HSPE1, SLC16A9, PFDN4, SCAND1, CIRBP, PAK3, CTD-2339M3.1, RD3, TMEM237, PNLDC1, DCST2, SAV1, RP11-722G7.1, KIAA1549L, DDX59, CAMLG, PTCHD1, CLEC4C, JUND,
CDCA3, SYCE1L, BACC1, FCRLA, SHOX2, RBM7, IGSF6, DCX, RP11-228G3.1, KIF18A, RAC1P5, OR5P3, DNAH2, H3-3A, RP1-228H13.2, RP11-108M9.5, KCTD17, CIRSR, SDAD1P1, JPH4, RP11-187C18.3, DDAH2, IL40, MXD3, PABPC1P3,
LCMT1, UBE2C, NPM1P41, ARID4A, HOXB2, PYURF, NR2C1, OSER1, CTD-2086L14.1, FXYD6, AC003006.7, ALKAL2, RBM41, C2CD4D, CPLANE1, GADD45G, RP1-228P16.1, HNRNPDL, NREP, HSPA1A, XTBD1, NUCKS1P1, SPRY1, AC243687.1, KIF20B,
RPS26P4, ACTR10, RPL31P61, ZNF732, MUC7, CDKN3, RP11-624L12.1, TCF21, RHOXF2, SPACA7, RPS25, MARCKS, RP11-204K16.1, FBXO43, KCNB2, VSTM2A, HJURP, CLEC18B, PCDH15, BICRA, SMDT1, RPL22, BEX3, FAIM2, AUTS2,
COQ6, AC008565.1, RP11-462B18.1, RPL30, H3C9P, GTSE1, EEF1B2P6, HMGN1, PCDHGB2, RP11-466F5.6, MTMR2, ARMCX3, SPON2, ARMCX2, EPS8, CCDC14, PRR27, AC109829.1, ZNF215, HSPA1B, METTL22, HNRNPA1, RP4-682C21.2, LSM8, POGLUT2,
TCF4, ADGRL3, DPYSL4, NUP85, TERB1, CSRNP3, CDK11B, SEPTIN7, KCNN2, NUDT16L2P, RP11-67P15.1, NMT2, PDCD6IPP2, GNAI1, NDUFB11, VPS29, STK25, ZNF726, RFTN2, GRM8, RP11-89K11.1, RPS12, FBXL7, MAP1LC3A, SGO1,
AC009245.3, GTF2IRD2P1, PON3, NPAP1P2, DSCAM, MIOX, ZNF385D, EIF3F, MTRNR2L12, TBC1D19, AP4B1, ABCF2, NFYB, TSPYL4, RP11-476B13.2, TCEAL8, POLR2G, RPL32, SATB1, RGS7BP, FAM184A, TNRC6C, RGS17, AC068724.1, NMNAT1P1,
RAD51AP1, AC011742.5, SAYSD1, HPF1, POLR2K, CTCFL, RP11-326E7.1, ZNF625, CARF, CDCA4, NR1I3, RPL17P3, VRTN, SNRPD2P1, DHFR2, YTHDC1, TMEM11, RTF1, Z83313.1, RP11-45P15.2, NDUFB6, RP11-591L14.1, USP9YP12, PBK, RPL30P3
